cataract 31 multiple types
Danio rerio, Alliance of Genome Resources disease annotations

A cataract that has material basis in heterozygous mutation in the CHMP4B gene on chromosome 20q11.

Identifier: DOID:0110265
Synonyms: CHMP4B-RELATED DISORDER; CPP3; CTPP3; CTRCT31; posterior polar cataract 3
Parent terms: is a autosomal dominant disease; is a cataract
Evidence codes: IEA electronic annotation

Associated genes (2):
- chmp4ba (charged multivesicular body protein 4Ba): implicated via orthology, IEA based on CHMP4B (Hsa)
- chmp4bb (charged multivesicular body protein 4Bb): implicated via orthology, IEA based on CHMP4B (Hsa)
